# ZNF273 (zinc finger protein 273)

Organism: Homo sapiens
Source: ChEA3, GTEx co-expression library
Content: the 300 genes whose expression follows the factor's most closely across GTEx samples

Co-expressed genes (300):
EXPH5 EDDM13 PLA2G4F HR COL7A1 VANGL2 CDHR1 GAN POU2F3 ADGRF4 IL20RA LAMB4 PLCH2 NKPD1 TOP6BL ELOVL4 COL17A1 AADACL2 LRIT2 ANKRD35 WFDC5 CTNNBIP1 BNIPL KRT77 TINCR
ATP6V1C2 ADGRF2P PKP1 RAPGEFL1 IFFO2 IL20RB LGALSL TGM5 CAMSAP3 TFAP2A KLC3 SPTSSB KRT80 DMKN LIPM DSC3 LIPK KRTDAP BPIFC CDC42BPG ABCA12 ACVR2A TUFT1 LINC00640 HOPX
LY6G6C GJB3 DEGS1 TCHP NIPAL4 TP63 GATA3 RORA TLCD3A AHNAK2 KLRF2 EFNA3 ALOXE3 CLDN1 RNF227 NECTIN4 KRT1 PARD6G HS3ST6 ACER1 TET3 OVCH2 POF1B CLEC2A PERP
FOXN1 LGALS7 BICD2 GJB4 LYPD6B TMEM45A TNS4 PLEKHG5 KCNK7 RAB40C LRP4-AS1 C3orf52 ZNF750 DSG1 DSC1 SBSN SDR9C7 THEM5 TRIM29 SERPINB5 RDH12 SERPINA12 SPPL3 PLA2G4E SERPINB7
EPHB6 KRT10 CENPP IRF6 JMJD7 ALOX12B SACK1C VPS36 CERS3 HNRNPA1P33 PLA2G4B DEGS2 DLX5 CASP14 ETV3 MLIP-IT1 LINC01254 SACK1B DSP TMPRSS13 WNT3 LINC02067 SYT8 FGFR3 RDH13
PSAPL1 KLF4 TNFRSF19 PPP1R13L ABHD12B CAPNS2 SLC39A2 LYPD5 VAV3 LINC02247 SPTLC3 TFAP2C WNT16 FBXO27 JUP TMEM254 ACAD9 GPRIN2 KLK7 PLEKHN1 LINC01805 TTC39B HOXC13-AS OR5P2 GAL3ST4
PGLYRP4 SDR42E1 KLK5 BLMH CDX4 LONRF1 ZNF440 CARD18 RNF39 CARD14 C2CD4D WNT7B PLA2G4E-AS1 IGFL2 FLG2 CYP4F22 STARD5 PLA2G2F ZNF57 PGLYRP3 IGFL3 OSBPL2 TRPM1 ZNF385A DNASE1L2
TRIM35 EPHB3 DLX3 UGT3A2 EPHX3 SMAD5-AS1 HPS4 UNC93A NIPAL1 CWH43 MINK1 IL37 IL36R CPA4 CD207 XKRX MYCL SACK1G REEP4 GJB5 EEF2K CCDC120 BAIAP2 KPLCE OR5P3
SDC1 ARHGEF19 OVOL1-AS1 LYSMD4 CASZ1 CD1A CALML5 LORICRIN ELL3 FBXW7 ALDH3B2 IL17RE DAPL1 PKP3 SLC10A6 GSDMA DLK2 GPR87 PNLIPRP3 GLTP SERPINB12 KRT14 SP6 SPTBN2 EVPL
DCST2 FGF22 ACVR1B CCL27 PPP1R14C ULK3 SIK1 NDFIP2 TRPV3 NXPH4 BCL11B SACK1F GRHL2 PNPLA1 RALBP1 KRT23 CNOT2 ASPRV1 AATBC RARG IRX4 WNT4 RIN1 SELENOI IRX3
LINC01550 ARHGEF5 IL36RN IDE KPRP NECTIN1 FLG GRHL1 KLF5 TP53AIP1 IPPK PTPN13 KLF8 MBTD1 LYPD3 MLANA PHLDB3 CHD8 MFSD2A TMEM79 TP73 HELT SLC46A2 LINC02560 PYDC1
LAMTOR4 TRIM62 DGCR2 DCT CDSN IL18 CELSR2 POU3F1 KLK11 RPS6KB2 PGAP2 SPINT3 UCN2 CYP27C1 PAK6 CENPT KDM2B IL36B NR1D1 ESYT3 SGPL1 BCL11A MAGI1-IT1 LCE2B EFNA4
